Gene list: msk1
Species: Homo sapiens
Database: Harmonizome dataset GeneRIF Biological Term Annotations
Set type: biological term
Association: gene-biological term associations from literature-supported statements describing functions of genes
Measurement: association by literature curation

Genes (26):
CASP8, CREB1, CSNK2A1, CXCL8, H3-3A, H3C2, MAP2K3, MAP2K6, MAP3K20, MAPK1, MAPK14, MAPKAPK2, MIR148A, MUC5AC, NFKB1, PTGS2, RARB, RELA, ROS1, RPS6KA4, RPS6KA5, SP1, SRC, TBX2, TFF1,
TGFB1
